TRIM39 (Homo sapiens): relations recorded in MSigDB transcription factor motif sets

TRIM39 has its expression controlled by AHR; ATF1; ATF3; ATF4; ATF6; CREB1; E2F1; E2F4; E4F1; ELK1; GABPA; GABPB2; GTF3A; MIF; NRF1; PAX4; RB1; REPIN1; RFX1; SP1; TCF3; TFDP1; TFDP2.